Organism: Homo sapiens
Source: Enrichr library BioPlex 2017
Set type: proteins that physically interact with the named protein or belong to its complex
Resource: http://bioplex.hms.harvard.edu/

Genes (11):
- ANKRD44 (ankyrin repeat domain 44)
- CHRM3 (cholinergic receptor muscarinic 3)
- CHRM4 (cholinergic receptor muscarinic 4)
- CPA6 (carboxypeptidase A6)
- DCLRE1C (DNA cross-link repair 1C)
- IQCN (IQ motif containing N)
- NPAS1 (neuronal PAS domain protein 1)
- PNKD (PNKD metallo-beta-lactamase domain containing)
- PRG2 (proteoglycan 2, pro eosinophil major basic protein)
- TRMT2A (tRNA methyltransferase 2A)
- USP10 (ubiquitin specific peptidase 10)

Set: PPP6R1
